Organism: Drosophila melanogaster
Source: FlyBase gene groups

Members (2):
- alpha4GT1 (alpha1,4-galactosyltransferase 1)
- alpha4GT2 (alpha1,4-galactosyltransferase 2)

Gene group: Alpha-1,4-n-acetylgalactosaminyltransferases (A4GALNACT)
Identifier: FBgg0000796
Parent terms: subgroup of N-acetylgalactosaminyltransferases (GALNACT)
